# PRT-060318

Organism: Homo sapiens
Source: Probes & Drugs

Targets (6):
- MAPK1 (mitogen-activated protein kinase 1): cellular pActivity 7.8
- GP6 (glycoprotein VI platelet): biochemical pActivity 7.32
- AURKB (aurora kinase B): biochemical pActivity 5.4
- MAPK3 (mitogen-activated protein kinase 3): cellular pActivity 7.8
- SYK (spleen associated tyrosine kinase): inhibitor; biochemical pActivity 8.3
- KCNH2 (potassium voltage-gated channel subfamily H member 2): cellular pActivity 5.5
